Organism: Homo sapiens
Source: Enrichr library Rummagene transcription factors
Set type: gene sets mined from supplementary tables of open-access papers
Resource: https://rummagene.com/

Genes (26):
- UBC (ubiquitin C)
- PYGL (glycogen phosphorylase L)
- GTPBP4 (GTP binding protein 4)
- RSU1 (Ras suppressor protein 1)
- DCLRE1B (DNA cross-link repair 1B)
- FILIP1L (filamin A interacting protein 1 like)
- GNA13 (G protein subunit alpha 13)
- DPYSL2 (dihydropyrimidinase like 2)
- PRPF38A (pre-mRNA processing factor 38A)
- SH2B3 (SH2B adaptor protein 3)
- RBM15 (RNA binding motif protein 15)
- PLEKHG1 (pleckstrin homology and RhoGEF domain containing G1)
- TRA2B (transformer 2 beta homolog)
- SEC14L1 (SEC14 like lipid binding 1)
- PIP4K2A (phosphatidylinositol-5-phosphate 4-kinase type 2 alpha)
- FOSL1 (FOS like 1, AP-1 transcription factor subunit)
- SERTAD1 (SERTA domain containing 1)
- ETS1 (ETS proto-oncogene 1, transcription factor)
- PCBP1 (poly(rC) binding protein 1)
- FOSB (FosB proto-oncogene, AP-1 transcription factor subunit)
- CEMIP2 (cell migration inducing hyaluronidase 2)
- SDE2 (spliceosome associated SDE2)
- MB21D2 (Mab-21 domain containing 2)
- PPP1R15B (protein phosphatase 1 regulatory subunit 15B)
- HSPA14 (heat shock protein family A (Hsp70) member 14)
- SHC1 (SHC adaptor protein 1)

Set: PMC10363146-41598 2023 38681 MOESM1 ESM.pdf-322-STAT3 STAT3
Study: PMC10363146
